Posterior hypothalamic nucleus
Mus musculus, Enrichr library Allen Brain Atlas

Set type: genes expressed above or below the brain average in a brain structure
Resource: http://www.brain-map.org/

Up-regulated or higher (301):
Erbb4, Ankrd6, Nup155, Vat1l, KIAA1024L, Stard4, Zcchc12, Slc18a2, C17ORF98, Mrgpre, Cd44, Hoxb8, Tal2, Castor2, Snx33, Adamts2, Klf2, Ddx39a, Arhgap19, Iqck, Dctn4, Nlrc4, Cnr2, Baiap3, Lrit2,
C2, Foxa1, Nox4, Asl, A1bg, Arhgap6, Pcbp4, Podxl2, Tubgcp3, Fcgr2b, C1ORF146, Ltc4s, Sdc2, Dlk1, Rnf41, Grin3a, Zfp462, Ccndbp1, C2ORF49, ZNF43, Rps8, Sgsm1, Gpld1, Hdc, Wsb1,
Cep295nl, Polk, Rsad2, Il17f, Dner, Wdr6, Hdac6, Arl10, Polr2m, Gpr83, Myd88, Odad4, Etfa, Calcrl, Prmt2, Dcn, Tex13b, Ugt1a1, Il6ra, Smarca5, Capn13, Peg3, Slc37a1, Dennd2b, Ctxn2,
C2ORF68, Arhgap27, Fzd8, Grm2, Lipn, Rps24, Psmb4, Ntn1, Scg2, Calb2, Mrgprd, Mcfd2, Dync2h1, Calcr, Usp29, Ppp1r14c, Krtcap2, Ints8, Efl1, Nrsn1, Amdhd2, Gjd4, Rit2, Pgrmc1, Rfx7,
ZNF23, Tmem106c, Nsfl1c, Rpl8, F2r, Ghrhr, Clic6, Dcstamp, Cd99l2, Zbed3, Dpysl5, AW554918, Brca1, Pyy, Glra2, Ddc, RSPH3, Galr1, Slc6a11, Hes7, Ccdc82, Zdbf2, Sell, Ggnbp2, Paip2b,
Pitx2, Gpc3, Ebf3, Sox11, Sh2d7, Chrm5, Plagl1, Mesd, Col16a1, Rcn1, Igf2, Cish, Kazn, Cartpt, Magel2, Pfdn5, Pmch, Tm2d3, Cd83, Pam, Clu, Gjb3, Cacna2d1, Erp29, C16ORF52,
Glb1l, Cd200, Zfp57, Fhl1, Hdac11, Rassf9, Ncam1, Nova1, Tra2b, Cdhr2, Tacr3, Plxdc2, Gpr45, Rcn2, Postn, Zfp639, Teddm1a, Dcaf7, Lrch1, Slc6a3, Pcsk1n, Cdc7, Thsd1, Ntsr1, Pcsk1,
Tmed4, Gpx3, Cubn, Adcyap1, Spag16, Syce1, Tyrp1, Erp44, Aida, Usp22, Ahctf1, Ankmy2, Dpep2, Abhd8, Prpsap2, Gc, Pcyt1a, Tecta, Ogfod1, Tro, Tm4sf20, Col4a1, Rabl2, Prex1, Dusp2,
Ipo9, Fbxo10, Usp9x, Ntng1, Ngb, Tnrc6a, Zfp207, Bdnf, Cpxcr1, Tkt, Crebzf, Col11a1, Ccl24, Gdpd2, Asb4, Frmpd2, Anapc4, B4galt4, Ubr4, Cdk18, Nipal3, Spint2, Dph2, Glra3, Rbl1,
Angpt1, Macroh2a1, Lrrc63, Mef2a, Cdk20, Kremen2, Oprd1, Nkain2, Foxb1, Nenf, Ece2, Lamp3, Slitrk6, Krt14, Timp1, Bex4, Serpina11, Ret, Mtx2, Myom3, Galns, Pnma8b, Wfdc5, C14ORF166, Aldh4a1,
Rpl37a, Ifit1, Fah, Il4ra, Slc17a6, Alk, Zmym3, Cd81, C22ORF23, Trappc5, C17ORF80, Ghsr, Hcrt, Oprl1, Pkp3, Pgrmc2, Prss50, Ankrd23, Slc12a4, Oc90, Tsr2, Huwe1, Donson, Sema4g, Hspa13,
Slc22a16, Ddx55, Maob, Ate1, Bub3, Fam161a, Nktr, Carmil3, Ppm1n, Tmem145, Rab3c, Apln, Mapt, Hdac7, Pla2r1, Noxo1, Grtp1, Ssr1, Itih3, Rimklb, Mynn, Gabrq, Rab9b, Get1, Fxyd6,
Cbln4

Down-regulated or lower (300):
Unc45a, Ccdc102a, Tuft1, Pnpla5, Polrmt, Exoc8, Cd8a, Exoc2, Scmh1, Sntn, Foxi2, Msc, Sorbs1, Tppp2, Paqr3, Tmem135, Aifm1, Ankrd7, Vgll3, Synrg, Spice1, Mfsd8, Jagn1, Med9, Csgalnact1,
Runx1t1, Lrrc38, Nkain3, Mzt1, Tmem63b, Lzts1, B4galnt3, Sgpp2, ZNF184, Mllt10, Ncapd2, Sntb2, Peds1, Khdc4, Smtnl1, Ankle1, Wdr44, Entr1, Sgsh, C1qtnf5, Mcee, Ttc23, Abo, Uggt1, Rab4b,
Stk10, Gramd2a, Edem2, Gorab, Mre11a, Slc75a1, Lta, Uba1, Atg14, Hebp2, Sp6, Phf21b, C9ORF114, Hmgcl, Mtdh, Sertad2, Adgrg7, Smcr8, Dact2, Cwf19l1, Foxi3, Kdm2b, Gstk1, Tmem167, Rpgrip1l,
Apba2, Gtsf1l, Scamp2, Klf12, TCTE3, Stard3, C1ORF112, Tprg1, Asb10, Klk8, Npm3, Diaph1, Myo1f, C1ORF64, Blzf1, Npm2, Ttc9, Zbtb35, Adgrg3, Cd53, C1qtnf12, C20ORF24, Nanos2, Dhdh, Kcnk6,
Rab33b, Gdnf, Olfm4, Rnf4, Triap1, KIAA1324L, Crb2, Ehd1, Tfap4, Pop5, Nit1, C3ORF20, Sf3b5, Babam2, Rbp2, Slc38a9, Dmrt2, Hsh2d, Lmnb1, Arpc2, Ttc36, Flt4, Sun3, Ripk1, Cep76,
S100a14, Dsc1, Sctr, Gemin8, Slc7a2, Cyp1a2, Tbx20, Lipc, Unc13d, Nsmce3, Bcor, Ppp3cc, Pgpep1, Zbtb43, Cdk6, Psen2, Adad1, Dnai1, KIAA0586, Rad1, Arl6ip4, Wdr59, Wdr76, Rnf5, Naif1,
Acox3, Tdp2, Acp3, Lpp, Fzd1, Taf1c, Slc10a3, Zfp775, Klhl20, Nol8, Mad2l1, Supt7l, Psmd9, Thoc2, Phospho1, Krt75, LOC728763, Cd3d, Slc37a4, Thap7, Rhbdd3, Il20ra, Fam47c, Tut4, Grxcr1,
Abcc1, Pabpc1l, Foxk1, Cfap70, Prrg2, Dimt1, Cenatac, Trim65, Myct1, Ehd2, Ccdc110, Kdm5c, Bms1, Klhl6, Dpm1, Tas2r138, Prkd2, Rnf19a, Mylpf, Gpr152, C18ORF8, Asprv1, Pebp4, Lzts2, Nhp2,
Dnajc28, Dcun1d3, Mia2, Bcl2l15, ZNF174, Naaladl1, Cd209b, Snip1, Nkapl, Mlx, Pals2, Kpna4, Sec14l4, KIAA1522, Eif1ad, Rnf181, Zfand1, Fitm2, Ribc1, Manbal, Plekha4, C16ORF46, Pno1, Robo4, Itpa,
Inca1, Tlr3, Mrgprx1, Sdf2l1, C6ORF120, Dact1, Togaram1, Lrguk, Dffa, Zfp800, Rin3, Sucnr1, CYP4A11, Pon2, Rbmx, Zkscan3, Kcnab1, Shbg, Mrpl53, Tmem129, Dio3, Fam78a, Pxmp2, Gpr63, Gpbar1,
Cd70, Fbxl18, Psmb10, Arv1, Tfeb, Arhgef37, Ube3b, Plekhg4, Dgke, Rxfp4, Tmem60, Bfsp1, Vps13c, SERHL2, Adra1d, Cstf1, Ufm1, Sco1, Ppp1r14b, Treh, Prss46, Sost, Cby2, Poli, Zc3h18,
Il13, Ybx2, Pik3r6, Cpn2, Odad3, Triml1, Plekho1, Mrpl46, Mettl13, Asxl1, P4ha3, Poldip2, Dbf4, Prkcz, Prss35, C8a, Lrrtm2, Ankrd53, C2ORF54, Reg3a, C10ORF107, Ace2, Mtnr1b, Ttc22, Fgd4
